# proton-transporting ATP synthase complex assembly

Organism: Drosophila melanogaster
Source: Gene Ontology annotations
Aspect: biological process
Evidence codes: IEA electronic annotation

The aggregation, arrangement and bonding together of a proton-transporting ATP synthase (also known as F-type ATPase), a two-sector ATPase found in the inner membrane of mitochondria and chloroplasts, and in bacterial plasma membranes.

Genes annotated directly (1):
- l(2)k14505 (lethal (2) k14505): involved in, IEA

Further genes annotated to more specific terms (5):
- CG10340 (uncharacterized protein)
- CG11699 (uncharacterized protein)
- CG34117 (uncharacterized protein)
- CG5131 (uncharacterized protein)
- CG7506 (uncharacterized protein)

Identifier: GO:0043461
Synonyms: F-type ATPase complex assembly
Parent terms: is a proton-transporting two-sector ATPase complex assembly
Child terms with annotated genes: mitochondrial proton-transporting ATP synthase complex assembly (6)
